Organism: Rattus norvegicus
Source: miEAA, Cellular miRNAome Highly expressed mature

microRNAs (13):
rno-miR-21-5p rno-let-7c-5p rno-miR-99a-5p rno-miR-146b-5p rno-miR-34c-5p rno-miR-10a-5p rno-miR-10b-5p rno-miR-30a-5p rno-miR-148a-3p rno-miR-16-5p rno-miR-191a-5p rno-miR-22-3p rno-let-7b-5p

microRNA set: Highly expressed in Sperm
